Gene list: Human immunodeficiency virus 1 Pol (gene: gag-pol)
Species: Homo sapiens
Database: Enrichr library Virus-Host PPI P-HIPSTer 2020
Set type: human proteins that interact, or are predicted to interact, with a virus or viral protein
Resource: http://phipster.org/

Genes (222):
CSE1L VCP PLS3 TRGV3 PPIA RANBP2 ARRB2 HSP90AB1 ITGA4 WAS PSIP1 KCNV2 PAICS ARHGEF37 HLA-E RPL35 HSPA4 SORBS1 CSNK2A1 CLIP2 UBC GP6 EGFR YWHAQ PKM
ARHGEF5 CRK LCP2 GAB1 DTX1 SNRPD3 NCK1 TNNI2 GAB3 FASLG FMNL1 TRIM41 DHX9 CD8A ASPRV1 EP300 FN1 CTTN BAG6 YWHAE ENO1 ERVK-7 ZNF526 ERVK-6 VDR
ERVK-9 VCAM1 ENAH AHCY EPRS1 PML FYB1 CD2AP GRB2 APP IRS2 CTNNB1 EFS TRBC2 SRPK2 VARS1 SKAP1 DDI1 CUL3 ACTG1 HOXD8 YWHAH SFN STMN4 KIR3DL1
HGS ITSN1 LCK CUL1 SORBS2 ARHGEF7 HLA-DRA ERVK-21 SCAND3 PLCG1 HERV-K104 SQSTM1 B2M SUMO1 HDAC3 ARHGEF4 ATM FBXO11 STK26 TERF1 PSMB5 YWHAB ACTA1 EZR FYN
MYO6 KIR3DS1 ANTXRL TRIB3 ELAVL1 HSP90AA1 LYN PDCD6IP CCNT1 FLT3 SHANK2 HSPA8 SIRT1 MPZL3 PCK1 PIK3AP1 PDE4D NRIP2 MACF1 ITCH RAD23B SPTBN1 CDK2 SNRPD2 HSPA5
MEX3C YWHAZ SMAD3 ACTB ADRB2 TADA2A NEDD9 YWHAG FOXB2 ESPN NCK2 PEG10 ERVK-18 VAV1 ERVK-19 BCAR1 DAAM1 DDI2 PSTPIP1 GAB2 IRS4 HDAC2 STAT3 KMT2B TARS1
NPM1 ERVK-10 HDAC1 MYC CDK12 LIG4 CYLD ARTN SRC TERF2 MDM2 ACTN1 HTT CRKL PSMD1 UBD ERVK-11 SNRPE DOCK1 LMTK3 ERVK-25 LILRB1 STAMBP ORC1 PAX3
HCK EP400 MSN UBASH3B HERVK_113 ERVK-24 DIAPH1 PFAS KRABD2 CD8B TP53 ESR1 BRD4 LILRB2 GSK3B FNBP4 IGSF8 ERVK-8 ILK KPNA2 F3 MMS19 PSMD4 NEDD4L YLPM1
BRCA1 EIF2AK2 ASAP2 VSTM2B TRIM28 SH3GL2 SUMO2 CALR SEC23A GIN1 CPSF6 WASF1 SNRPD1 H2BC21 STAT1 EVL WT1 CAND1 BAG3 ARHGEF11 MPZL1 IGSF3
